severe intellectual disability-hypotonia-strabismus-coarse face-planovalgus syndrome
Homo sapiens, GenCC gene-disease validity submissions

Identifier: MONDO:0018572

Genes (1):
- P4HTM (prolyl 4-hydroxylase, transmembrane): supportive (autosomal recessive, Orphanet) PMID:35908151
